Organism: Schizosaccharomyces pombe
Source: Gene Ontology annotations
Aspect: biological process
Evidence codes: IMP mutant phenotype

Genes annotated directly (1):
- rsp1 (random septum position protein, DNAJ domain protein Rsp1): involved in, IMP PMID:15068790

GO term: equatorial microtubule organizing center disassembly
The process in which the equatorial microtubule organizing center is disassembled at the end of mitosis.
Identifier: GO:0031025
Synonyms: equatorial microtubule organising center disassembly
Parent terms: is a cellular component disassembly; is a microtubule organizing center organization; is a equatorial microtubule organization
